GO term: fungal-type cell wall beta-glucan biosynthetic process
Species: Nakaseomyces glabratus CBS 138
Database: Gene Ontology annotations
Description: The chemical reactions and pathways resulting in the formation of beta-glucans, compounds composed of glucose residues linked by beta-D-glucosidic bonds, found in the walls of fungal cells.
Identifier: GO:0070880
Synonyms: fungal-type cell wall beta-glucan anabolism; fungal-type cell wall beta-glucan biosynthesis; fungal-type cell wall beta-glucan formation; fungal-type cell wall beta-glucan synthesis
Parent terms: is a cell wall beta-glucan biosynthetic process; is a fungal-type cell wall polysaccharide biosynthetic process; is a fungal-type cell wall beta-glucan metabolic process
Child terms with annotated genes: ascospore wall beta-glucan biosynthetic process (1); fungal-type cell wall (1->3)-beta-D-glucan biosynthetic process (3)
Aspect: biological process
Evidence codes: IEA electronic annotation; IMP mutant phenotype

Genes annotated directly (2):
- KRE5 (Kre5p): acts upstream of or within, IMP PMID:27548283
- SKT5 (Skt5p): acts upstream of or within, IEA

Further genes annotated to more specific terms (3):
- FKS1 (1,3-beta-D-glucan synthase)
- GAS2 (1,3-beta-glucanosyltransferase)
- GAS5 (1,3-beta-glucanosyltransferase)
